Organism: Drosophila melanogaster
Source: Alliance of Genome Resources disease annotations
Evidence codes: IEA electronic annotation

Associated genes (1):
- CG8043 (uncharacterized protein): implicated via orthology, IEA based on IBA57 (Hsa)

Disease: multiple mitochondrial dysfunctions syndrome 3
A multiple mitochondrial dysfunctions syndrome that is characterized by loss of previously acquired developmental milestones in the first months or years of life, and has material basis in autosomal recessive inheritance of homozygous mutation in the iron-sulfur cluster assembly factor IBA57 gene on chromosome 1q42.
Identifier: DOID:0080135
Synonyms: IBA57 deficiency; MMDS3
Parent terms: is a autosomal recessive disease; is a multiple mitochondrial dysfunctions syndrome
